# endonucleolytic cleavage of tricistronic rRNA transcript (SSU-rRNA, 5.8S rRNA, LSU-rRNA) (GO:0000479)

Organism: Drosophila melanogaster
Source: FlyEnrichr library GO Biological Process 2018
Set type: genes annotated to a Gene Ontology biological process

Genes (12):
- CG10993 (uncharacterized protein)
- CG32706 (uncharacterized protein)
- CG32708 (uncharacterized protein)
- CG40813 (uncharacterized protein)
- CG5645 (uncharacterized protein)
- CG6999 (uncharacterized protein)
- CG7728 (uncharacterized protein)
- CG8414 (uncharacterized protein)
- RpS21 (Ribosomal protein S21)
- Rtc1 (Rtc1)
- sta (stubarista)
- Tsr1 (Tsr1 ribosome assembly factor)
